# T-B+NK+ severe combined immunodeficiency due to CD45 deficiency

Organism: Homo sapiens
Source: Orphanet rare diseases and associated genes

A rare T-B+ severe combined immunodeficiency characterized by markedly decreased numbers of T-cells and normal or increased numbers of B-cells and natural killer (NK) cells. Hypogammaglobulinemia has also been reported. Patients generally present in infancy with recurrent infections, failure to thrive, rash, fever, hepatosplenomegaly, lymphadenopathy, and pancytopenia.

Associated genes (1):
- PTPRC (protein tyrosine phosphatase receptor type C): disease-causing germline mutation(s), PMID:11145714

Identifier: ORPHA:169157
Parent terms: is a T-B+NK+ severe combined immunodeficiency; is a T-B+ severe combined immunodeficiency
